Organism: Gallus gallus
Source: miEAA, miRBase Seed family mature

microRNAs (1):
gga-miR-1753

microRNA set: UGAAAUC
